Gene list: SIPA1L3
Species: Homo sapiens
Database: Harmonizome dataset Pathway Commons Protein-Protein Interactions
Description: signal-induced proliferation-associated 1 like 3.  (NCBI Entrez Gene Database, 23094)
Link: http://www.ncbi.nlm.nih.gov/gene/23094
Set type: interacting protein
Association: protein-protein associations from low-throughput or high-throughput protein-protein interaction data
Measurement: association by data aggregation

Genes (568):
ABCA1, ABCA9, ABCB1, ABCD3, ABLIM1, ABRA, ACACA, ACACB, ACTC1, ADAMTS20, ADNP, AGAP3, AGK, AGPAT1, AHNAK, AHNAK2, AIFM2, AJAP1, AKAP11, ALMS1, ALPK3, AMER1, AMOT, AMOTL1, AMOTL2,
AMPD2, ANAPC1, ANAPC5, ANLN, AP4B1, APC, ARAF, ARCN1, ARFGAP1, ARG1, ARHGEF2, ARID4B, ARID5B, ATAD3B, ATL2, ATM, ATP5F1C, ATP5PO, ATP6V1D, BAD, BAG2, BAG5, BAHCC1, BAIAP2, BCAP31,
BICRA, BLTP3B, BMAL1, BPTF, BRAF, BRD10, BRWD1, BUB1, C4A, CACNA1G, CALCOCO2, CALD1, CAMKK1, CAVIN3, CBFB, CBL, CCDC6, CCDC77, CCDC85C, CCDC88C, CCM2L, CCNA2, CCP110, CDC25C, CDC26,
CDC42EP1, CDK16, CDK17, CDK18, CDK5RAP2, CDKN2A, CDV3, CENPV, CEP170, CEP170B, CEP192, CEP295, CEP55, CEP72, CEP85, CEP89, CFAP91, CFL1, CGN, CHAF1B, CKAP4, CLASP1, CLASP2, CLEC11A, CLSTN1,
CNOT11, CNOT4, CNTN5, CNTROB, COPA, COPB1, COPB2, COPE, COPG1, COPG2, COPZ1, CPAP, CPSF2, CPVL, CREBBP, CROCC, CRTC2, CRTC3, CSF1, CSMD2, CSPP1, CTBP1, CTBP2, CTNNB1, CTR9,
CYBA, CYFIP2, CYLD, CYP2U1, DACT1, DCAF7, DDB1, DDX24, DDX47, DDX51, DDX6, DENND1A, DENND3, DENND4A, DENND4C, DENND6B, DHX58, DIP2B, DIRAS2, DMTN, DNAH8, DNAJB12, DOCK11, DPM1, DUSP15,
DYNC1LI1, DYNLL1, DYNLRB1, DYRK1B, ECPAS, EDC3, EHHADH, EIF4E2, EIF4ENIF1, ELAVL1, ELFN1, ENAH, ENTR1, EP300, EP400, EPB41L3, EPC1, ERBIN, ERC1, ERGIC2, ERP44, ETV3, ETV6, EXO1, EXOSC1,
FAF2, FAM117A, FAM117B, FAM53C, FANCM, FASTKD1, FERMT3, FLNA, FMNL1, FN1, FOSL2, FOXC2, FOXK1, FOXO3, FRMD6, FRMPD4, FUBP3, FZD10, FZR1, GABRR1, GAPVD1, GARRE1, GEMIN5, GFPT1, GIGYF1,
GIGYF2, GLCCI1, GPR158, GRIP1, GSK3B, GTF3C4, H1-1, H2AC4, H2AZ1, H2BC14, H3-3A, HADHB, HCFC2, HDAC4, HDAC5, HDAC7, HGS, HIRA, HK1, HNRNPC, HOXA10, HOXB5, HSD17B4, HSPB1, IGF2BP2,
IL16, IL1B, IMMT, INSM1, IRS2, IRS4, ITGAL, JCAD, JUN, KALRN, KANK2, KARS1, KAT8, KCNG3, KIAA0232, KIAA0319, KIAA0930, KIAA1549, KIAA1671, KIF12, KIF1B, KIF1C, KIF20B, KLC2, KLC4,
KLF10, KMT2A, KSR1, LARP1, LATS2, LBX2, LCN12, LGALS1, LGALS7B, LIMA1, LIMD1, LIMS1, LIN7C, LMO7, LOX, LRP1B, LUZP1, LZTS2, MAGEB10, MAGI1, MAP1A, MAP2K1, MAP2K2, MAP3K1, MAP3K2,
MAP3K5, MAP3K7, MAP7D1, MARK1, MARK2, MARK3, MAST2, MAST4, MATN4, MAX, MCF2L2, MCM4, MCTP2, MED12L, MFHAS1, MIA3, MIB1, MIDEAS, MIPOL1, MOB1A, MPDZ, MPHOSPH9, MRGBP, MRPL14, MRTFA,
MSL3, MTMR12, MTREX, MTRF1, MUC3A, MUC5AC, MYC, MYO18A, MYO1D, NADK, NAIP, NAV1, NAV3, NCKAP1, NCKAP5L, NCKIPSD, NCOR1, NCOR2, NELFA, NELFB, NF1, NFIL3, NIN, NINL, NME7,
NOMO2, NOTCH1, NOTCH2, NPC1L1, NPR1, NPTX2, NRDC, NUP160, NUP98, OBSCN, OFD1, OPHN1, OTUD4, PADI2, PAK4, PALD1, PALS1, PARD3, PARP8, PATJ, PCBP2, PCM1, PDHA2, PDLIM4, PDS5B,
PDZD11, PFDN2, PFKFB2, PGD, PHF20, PHF6, PHLDB2, PI4KB, PIK3C2A, PITX2, PKM, PKP2, PKP4, PLA2G4A, PLEKHA1, PLEKHA5, PLEKHA7, PLEKHG1, PLEKHH1, PLOD2, PML, POLG, POLR3A, POP4, PPA2,
PPFIA1, PPFIBP1, PPIP5K2, PPM1H, PPP1R13B, PPP1R3F, PPP2R3B, PPP2R5D, PREX2, PRG4, PRKACA, PRKAR1A, PRKAR1B, PRR11, PRRC2A, PSMA3, PSMC1, PSMD2, PTBP1, PTGES3, PTPN13, PTPN14, PUM1, QPCTL, R3HDM1,
R3HDM2, RAB11FIP1, RAB11FIP2, RAB11FIP5, RAD50, RADIL, RAF1, RAG1, RALGAPA1, RALGPS2, RAPGEF6, RASAL2, RB1, RBFA, RBFOX2, RBL1, RBL2, RBM10, RBM15, RBM39, REEP4, RFX7, RICTOR, RIMS2, RNF169,
RPL26L1, RPP30, RPRD2, RPS16, RPS2, RPS21, RPS27L, RRM1, RRP1B, RTKN, RUNX1, RUNX2, SACK1B, SACS, SAMD4A, SAMD4B, SAMD9L, SBNO2, SDF4, SDHA, SEC11C, SEC16A, SERPINH1, SETX, SFN,
SGO2, SH3PXD2A, SH3RF1, SH3RF3, SHANK2, SHE, SHKBP1, SHROOM3, SIPA1L1, SIPA1L2, SKI, SLC25A10, SMARCA5, SMC6, SMTN, SMYD4, SNRPD2, SNRPF, SNX19, SORBS1, SORBS2, SPATA31H1, SPICE1, SQOR, SRGAP2,
SSX2IP, ST6GALNAC6, STAM, STK3, STXBP4, SUCLG1, SUCLG2, SYNE1, TAF2, TANC2, TBC1D1, TBC1D22A, TBC1D22B, TBC1D4, TBC1D5, TBK1, TBKBP1, TBL2, TCHP, TDG, TECR, TENM2, TEX2, TJP1, TJP2,
TMEM131L, TMPRSS11A, TNFRSF18, TNPO1, TNR, TNRC6B, TNS2, TP53BP2, TPD52L1, TPH1, TPP1, TRABD2A, TRAK1, TRAP1, TRIM27, TRIM32, TRIM37, TROAP, TRPM1, TRRAP, TSC2, TTC28, TUBA4A, TUBB3, TUBB6,
TUFM, TXN, UBA1, UBA52, UBC, UBTF, UQCRFS1, USP10, USP11, USP36, USP48, USP54, USP8, VIPAS39, VPS33B, WDFY3, WDR6, WIPF1, WNK1, XKRX, XYLT1, YAF2, YWHAB, YWHAE, YWHAG,
YWHAH, YWHAQ, YWHAZ, ZBTB18, ZBTB40, ZC3H18, ZC3H7B, ZCCHC8, ZFHX3, ZFP36L2, ZNF106, ZNF354B, ZNF516, ZNF541, ZNF586, ZNF703, ZNF740, ZZEF1
